Organism: Saccharomyces cerevisiae S288C
Source: Gene Ontology annotations
Aspect: biological process
Evidence codes: IMP mutant phenotype

Genes annotated directly (1):
- ASE1 (Ase1p): involved in, IMP PMID:17562791

Further genes annotated to more specific terms (2):
CIK1, KAR3

GO term: spindle midzone assembly
The cell cycle process in which aggregation, arrangement and bonding together of a set of components to form the spindle midzone. The spindle midzone is the area in the center of the spindle where the spindle microtubules from opposite poles overlap.
Identifier: GO:0051255
Synonyms: spindle midzone biogenesis; spindle midzone biosynthesis; spindle midzone formation
Parent terms: is a microtubule-based process; is a cell cycle process; is a cellular component assembly; part of spindle assembly
Child terms with annotated genes: mitotic spindle midzone assembly (3)
